Phenotype: Multiple mucosal neuromas
Species: Homo sapiens
Database: Human Phenotype Ontology gene annotations
Description: Multiple painful, dome-shaped, translucent pink to skin-colored papules on oral mucosa. Histologically, the lesions may demonstrate dermal proliferation of well-demarcated nerve bundles associated with abundant mucin and surrounded by a distinct perineural sheath.
Identifier: HP:0031023
Parent terms: is a Neuroma

Genes with this phenotype in their diseases (2):
- NF1 (neurofibromin 1): 17q11 microdeletion syndrome (ORPHA:97685, occasional)
- PIK3CA (phosphatidylinositol-4,5-bisphosphate 3-kinase catalytic subunit alpha): Congenital infiltrating lipomatosis of the face (ORPHA:583097, occasional)
